Organism: Bos taurus
Source: Gene Ontology annotations
Aspect: biological process
Evidence codes: IEA electronic annotation

Genes annotated directly (1):
- LOC100139670 (interferon-induced protein with tetratricopeptide repeats 1): involved in, IEA

Further genes annotated to more specific terms (44):
INFAF, IFNAD, OAS2, IFNAH, IFNE, TYK2, LOC523244, STAT2, OASL, IFNAA, IFNAR1, IRAK1, SIN3A, IFNB1, LOC784525, IFN-TAU, LOC112441484, IFNAR2, A0A3Q1LPD3, LOC618947, P07348, A0A3Q1MA43, LOC783912, IFNK, OAS1X,
STAT1, IFNAG, LOC112447878, IFNT2, LOC112445660, OAS1Y, LOC523509, IFNB3, IFNW1, IRF7, IFNAB, IFNT3, IFNAC, LOC132345931, LOC781948, IFNB2, TRIM65, LOC112444847, IFN-tau-c1

GO term: cellular response to type I interferon
Any process that results in a change in state or activity of a cell (in terms of movement, secretion, enzyme production, gene expression, etc.) as a result of a type I interferon stimulus. Type I interferons include the interferon-alpha, beta, delta, episilon, zeta, kappa, tau, and omega gene families.
Identifier: GO:0071357
Synonyms: cellular response to type I IFN
Parent terms: is a response to type I interferon; is a cellular response to cytokine stimulus
Child terms with annotated genes: type I interferon-mediated signaling pathway (44)
